# KAT7 (lysine acetyltransferase 7)

Organism: Homo sapiens
Source: ChEA3 tissue library, muscle
Content: genes co-expressed with the factor in samples of this tissue

Co-expressed genes (300):
FSCN3, FGF8, ANK3, BIRC7, H3P36, RP11-536C10.21, CU104787.1, LDLRAD2, SIX3, NKAIN4, CPEB1, OR52J1P, PRRT2, TMEM144, OR4C16, RP11-180I4.1, SPACA1, RP11-324H7.1, CTRL, VN1R31P, OR6C76, OR6C71P, MARK2P5, OR6C75, RP11-864N7.1,
RP11-118H4.3, RP11-603B24.6, CST12P, OR5M12P, RP11-107P7.2, OR5BC1P, OR14C36, RP11-235G24.2, CUX2P1, RP11-536C10.14, FAHD2CP, CFC1B, OR6C64P, CSAG3, RP4-753D5.3, OR4P4, OR7E103P, RPS26P30, OR5F1, H4C3, BMS1P19, RP11-691N7.6, AL031601.5, AC009313.2, RP11-85L21.5,
VN1R36P, RP11-419N10.6, DPP6, OR11G1P, IGKV3D-25, PRDM14, NEFMP1, H3P6, ARHGEF26, TTC39CP1, RP11-318G8.2, ATP5F1EP1, RP11-265D19.7, EEF1A1P31, APOBEC3AP1, HMGB3P5, ZNF462, RP11-814E24.1, AC104698.2, NICOL1, OR4C48P, CSAG1, OR6C7P, RPL7P9, CD37,
RPS28, KATNBL1P1, HMGN2P26, RP11-358N4.5, RP11-622J9.1, RP11-529A4.9, NEK4P3, CTD-2062F14.2, MED28P6, ZNHIT1, RP11-468N14.1, C10orf120, OR7E41P, RP11-617O8.1, B3GNTL1P1, OR4A3P, NMD3, RPS29, RP5-937E21.1, OR5BN2P, SRGAP1, RP11-543F8.3, CTD-2345H1.1, RP11-490P13.2, RP11-408E1.1,
RP11-144G6.13, KNOP1P1, OR4G11P, FBLL1, NDUFAF8, RP1-321E8.4, OR2Y1, RP11-305A4.5, ANKS1B, RP11-296C13.1, EI24P3, RP11-583F24.5, RP11-123C21.2, RP11-275O18.1, FABP5P4, GEMIN6, DTX2, C20orf144, RP5-1193P9.4, RAB28P4, OR10R2, CDIN1, RP11-506B6.5, OR8H2, RP3-499B10.3,
CEND1P1, CFAP53P1, AC005752.10, OR4G4P, CMTM7, RP11-227H4.1, CTD-2576D5.3, RP11-38O23.4, RP11-350E12.6, RP1-321E8.5, LL22NC03-30E12.10, RP11-244C20.2, AC079776.6, GAGE12E, VN1R79P, TRAPPC5, RP11-510D21.2, RP11-647P12.2, HMGB3P19, OR4T1P, RPS19BP1, ZP3, HMGB3P26, OR5M14P, OR4D7P,
AC012497.2, SLC18A3, RP11-983G14.5, PLAG1, TIMM13, HNRNPA1P40, RP11-753E22.2, CTB-186H2.2, RP11-354K4.1, MTND2P7, RP11-955H22.4, MSRB2, VN1R74P, CST8, ATP5ME, RP11-284L19.1, MIXL1, POLR3GP2, OR7E25P, OPRPN, RPS14P4, AC073551.1, AC073143.1, RP11-1057N3.2, RNASEH2C,
HMGB1P38, RP11-483E23.3, AJ239321.3, ZNF688, ARID5B, CD72, RP11-484L7.1, TAS2R41, ME2, UBE2D2, OR5T3, MMAB, H4C15, RP1-197J16.2, RP3-455E7.1, TMEM134, RP1-69B13.2, OR4C49P, SLC24A2, RP11-88E18.1, RP13-93L13.2, ADA, SSC4D, OR8G1, ZNF397,
CBX1P5, PGM5P2, PPP1R2C, OR6C74, SHH, AP000619.5, RP11-5K16.3, OR4K2, TCF25, MTND5P21, RP5-994D16.11, PUS3, IGHV1OR15-9, STK3, OR6D1P, RP11-373N24.2, UNGP1, SCAMP5, HMGB1P30, NSUN5P2, RP13-644M16.2, AGGF1P9, GPATCH11P1, QTGAL, RP11-769N22.2,
SOX4, OR8V1P, DNAJC30, SAG, PCMTD1P2, RAB28P2, EMC3-AS1, SUPT4H1, RP11-552J9.12, RIC8B, LAMTOR1, XKR8, RP11-472F14.4, CTD-3051L14.13, RP11-240G22.1, RP11-274J15.2, TRAJ41, ADAM5, RP11-552J9.6, RP11-272P10.3, GAGE12H, RP11-208C17.4, CTD-3020H12.3, AC005086.1, TCEAL5,
RP11-567B20.2, RP11-561G1.3, RPL36P1, CTC-575D19.1, PPCDC, RP11-81B23.1, RP11-435O11.5, COQ4, OR6P1, OR5G1P, RP11-366M4.17, RP11-953B20.2, HES4, NTHL1, EI24, NDUFS6, CNOT7, OR10AF1P, HMGB1P47, HMGB1P42, RP11-403N16.5, RP11-345J4.1, MRNIP, OR7E24, RP11-406A20.5,
RP11-876F14.2, OR6C65, PATE2, RP11-767C6.1, CEACAM18, KAAG1, OR2B3, RP1-190J20.2, UQCC3, NELFB, C1orf122, IGHVIII-20-2, SDF2L1, RPL9P15, ZNF285, RP11-362I1.2, OR2L8, ATP6AP1, PLD5, AC140725.8, HBEGF, RP11-563H6.1, AC245015.1, POP7, ANKRD13D
